Organism: Homo sapiens
Source: ChEA3, Enrichr query co-occurrence library
Content: the 300 genes that most often appear with the factor in gene lists submitted for enrichment analysis

Co-occurring genes (299):
NCOA3, BHLHE40, LRIG1, HOOK2, EGR1, CELSR1, HOOK1, CTDSP2, POLR1G, PXDN, FANCA, DDIT4, MRTFA, FOS, TXNIP, JUN, FADS1, HHAT, ID1, MYC, PDPK1, AURKB, SERPINB8, FOSL2, DNPEP,
TEF, SMIM29, CHEK2, GATD3, TINAGL1, EFNA2, MELTF, SOX9, JUNB, DLEC1, ID3, PTP4A3, MLF2, CITED2, BTG2, GC, ITM2C, CDKN1A, SGK3, PCDHB16, DUSP6, TGIF1, ZFHX3, SOX4, TRAF3,
DDR2, BCL6, FOXO1, ZHX2, PRKCSH, PRNP, GNPDA1, PKN1, IRF1, ID2, FEM1C, ATF3, PITRM1, ARID5B, KLF4, ARRDC3, AHNAK, ETV5, FZD9, MXI1, POLR1B, SGK1, NR4A2, PIGU, MKNK2,
DUSP12, FOXO3, GDF15, DPYSL2, HECA, RORA, KLF6, LIMA1, CHD6, ZFP36L1, NPPC, DDOST, MTUS1, TSC22D3, NR1D1, BDH1, MARCKSL1, KRCC1, FGFR1, RHOB, CCNG2, GADD45A, ABCB1, PLPPR3, RNASEL,
CSTB, XBP1P1, SLC2A1, FLNB, NFIB, MEIS2, IRF9, VEGFA, LPAR1, DHRS3, CADPS2, RARG, IGFBP5, BMF, NFIL3, SRCAP, RUNX1, MEIS1, ADAMTS1, NR4A1, ARID3A, CEBPB, KLF15, NR5A1, CD82,
SMAD3, POPDC1, SREBF1, EGLN3, NEURL1, GSE1, MLLT3, ETV6, SULF2, NR2F1, ETS2, CCN2, STAT1, ADM, IRF2, NFIC, FBXO32, KLHL24, ZEB2, LEF1, TCF7L1, H1-2, NR1D2, HSPB1, SMAD7,
KLF9, IFIT2, NR3C1, KLF13, CCND1, HYAL1, EGR2, YPEL2, LGALS3BP, LFNG, PFKFB3, ABCA1, VCAN, TRIB1, VIM, HBP1, TSC22D1, LONP1, DUSP5, CD44, CIRBP, SDC4, SORT1, HEY1, SOCS2,
ID4, NFKB2, CNTN1, NFIA, KLF2, ETS1, SMAD6, TCP11L2, SLC7A8, TNS1, IRF2BP2, FOXC1, ENC1, IER5, CHD7, ACSL1, TMTC2, PGAP3, ETV1, MAFF, KDM6B, KLF3, NAV2, CSRNP1, NFE2L2,
THBS1, NFATC2, FOSB, SIPA1L2, PHLDA1, STAT2, NEDD9, VDR, CEMIP2, CXCR4, NAPSA, B3GNT2, HEXIM1, CKB, FKBP5, BCL2L11, PLPP3, CPM, AHR, PIK3R1, PLK2, ZMYND8, BCAR3, MXD4, ZFP36,
PLEKHG2, TNFAIP3, SOAT2, NFATC1, RXRA, COLEC11, GLUL, CASZ1, CEBPA, NR2F2, HMOX1, PIK3IP1, GTPBP4, MYH9, NDRG1, MAFB, MYB, ZMIZ1, AJUBA, ZFP36L2, LPIN1, PAQR8, HOOK3, USP2, NFKBIA,
PKNOX1, NCOR2, NELL2, VSIG2, BACH2, FAT1, ZBTB7B, WEE1, CADM1, FZD2, RARA, TEAD1, SLC7A5, TLE2, BAHCC1, JDP2, LITAF, IFIT3, H6PD, SALL2, SATB1, DDR1, CBX4, PBX1, TRIB3,
IRF7, DUSP4, AKAP12, FASN, CDC42EP1, EPAS1, GCNT1, TCF7L2, MYBL2, PDE4DIP, CCND2, TCF12, TLE3, CDC42EP4, SOCS3, COL5A1, IER3, GSN, KDM5B, BMP4, CLU, PRICKLE1, SMAD2, KANK1

Transcription factor: HOMEZ (homeobox and leucine zipper encoding)
